positive regulation of monocyte chemotactic protein-1 production
Bos taurus, Gene Ontology annotations

Any process that activates or increases the frequency, rate, or extent of production of monocyte chemotactic protein-1.

Identifier: GO:0071639
Synonyms: positive regulation of CCL2 production; positive regulation of MCP-1 production
Parent terms: is a positive regulation of chemokine production; is a regulation of monocyte chemotactic protein-1 production
Regulates: positively regulates monocyte chemotactic protein-1 production
Aspect: biological process
Evidence codes: IEA electronic annotation; ISS sequence or structural similarity

Genes annotated directly (1):
- ADIPOQ (adiponectin, C1Q and collagen domain containing): involved in, ISS

Genes annotated directly: involved in, IEA (5):
SELENOK, CLEC7A, IL1B, TWIST1, SYK
